Organism: Homo sapiens
Source: MSigDB 2026.2.Hs, Human Phenotype Ontology

Members (385):
CARS2, NUBPL, RNH1, STAG1, TSFM, TNPO3, MST1, SLC13A5, RNU2-2, PACS2, HMGCS2, DOCK7, NSF, SPTAN1, PRNP, AP3B2, CLTC, KCNB1, GNAO1, ALMS1, MT-TK, ST3GAL3, PIGQ, GALT, THAP11,
ATAD1, KCNQ5, TCF4, KCNA2, GABBR2, SCN8A, LIPT2, MT-TS2, MT-TV, NADK2, MT-ND3, FOXRED1, FCSK, MDH2, TUFM, DPAGT1, ABCB1, GRIN2A, SZT2, CLCN4, CDK19, CLCNKB, NAPB, SLC38A3, MBTPS1,
TBCE, RFC4, GLUL, TRIT1, GBA1, CLP1, HTRA1, MT-TH, NAXD, TRA2B, FOCAD, ATP5F1E, MT-CO1, CRLS1, MMACHC, KCNT2, SQOR, MT-ND1, NDUFB3, SCN2A, NDUFA11, CDKL5, NDUFAF8, TULP3, SMARCAL1,
HIBCH, YWHAG, ATP1A3, INPP4A, PCCB, AMACR, AFF3, IDH2, ACSF3, NDUFA9, ATP1A2, CA5A, COX16, PCK2, MMEL1, FEM1B, TSEN54, MT-TQ, SLC22A5, MT-TL2, SCO2, RNASEH2C, STXBP1, NAGS, GLS,
MMADHC, ACY1, TMEM126B, ZNFX1, FADD, LGI1, NFU1, NDUFAF2, UGT1A1, ARHGEF9, SEMA4D, RHOBTB2, SCN1A, RANBP2, SLC6A1, HECW2, NUS1, SCN1B, ACTL6B, ROGDI, TGFB1, GRIN2D, MPV17, KYNU, PNKP,
TBC1D24, CCDC88A, DBR1, FRRS1L, NDUFS3, AP2M1, ATP6V1A, NDUFAF5, ATG7, NAXE, ETHE1, D2HGDH, EEF1A2, SLC35A2, PIGP, GRIN2B, PAFAH1B1, ZNHIT3, UBR5, BOLA3, UBA5, RNASEH2B, DEPDC5, DPM1, PSAP,
CACNA1E, PPP3CA, FGF12, CHKA, ALG9, SLC12A3, MYRF, CYFIP2, GABRA2, GABRA1, TBCK, NRXN1, GPT2, DMXL2, FBXO28, DNM1L, SUCLG1, DENND5A, SLC25A22, GRIK2, CACNA1B, ALDH4A1, GABRG2, ATPAF2, TRIM8,
CACNA1A, HMGCL, SLC25A13, TPK1, PHACTR1, UNC13A, GABRB2, SLC1A2, PTPMT1, UFSP2, SPOUT1, MEF2C, HNRNPU, TIMMDC1, KCNC2, DLD, SLC25A12, ACAD9, NDUFS1, COG8, RINT1, GLDC, SYNJ1, CHD2, GABRA5,
MSL2, SLC25A15, RNU4-2, NDUFAF3, CRNKL1, MDGA2, KCNQ2, NDUFB10, SYNGAP1, SERAC1, FZR1, SLC25A1, NDUFS2, CLPB, GABRB1, DGUOK, NEUROD2, ARX, ATAD3A, F5, SCN3A, NDUFS4, LIAS, PNPO, ATP5F1A,
CALR, MT-TF, NDUFAF4, DALRD3, SNAPIN, POU2AF1, NECAP1, MT-ND4, FBP1, SLC9A6, GABRB3, NBAS, HNRNPR, SMC5, XIAP, TRAPPC12, ATP5F1D, COQ5, MPC1, TMEM70, PNPT1, LRPPRC, GPR35, GRIN1, IL12A,
NDUFA1, NDUFAF1, POLR1A, EPG5, FBXL4, CHASERR, KCNA1, COQ4, GCDH, TBCD, ADAM22, HSD17B10, ABAT, MT-ND6, MED23, SLC6A9, CACNA2D2, PTPN23, RNF13, CYC1, KCNH5, ITPA, MT-ND5, BSCL2, ATP5PO,
WDR45, OPA1, HADH, ARV1, NDUFV1, MT-ATP8, MT-CO2, MT-CO3, JAK2, HIVEP2, TWNK, DST, ASNS, TNFSF15, NEXMIF, MAST3, MT-TL1, CPLX1, PLCB1, NDUFB11, CPT2, UNC80, CACNA2D1, UGDH, SIK1,
CELF2, MECP2, NDUFB9, TSPOAP1, SLC19A3, NDUFV2, SPIB, NDUFS7, TREX1, CPT1A, MT-TW, FH, SLC2A1, EIF2AK3, DNM1, MT-TS1, IRF5, TRAK1, FDXR, JKAMP, PIGA, CAD, MTHFR, APTX, ACOX1,
LYRM7, TRAF3, NOTCH3, COX15, FBLN1, SLC52A3, KMT2E, COQ9, FOXG1, BCS1L, STAT2, DCX, NTRK2, GRM7, NDUFA6, SUCLA2, HCN1, NDUFA2, RYR1, SERPINI1, OTC, PARS2, GLYCTK, SLC25A20, NDUFS8,
MT-ND2, SLC32A1, IBA57, WWOX, IL12RB1, SLC35A1, DHDDS, COQ2, KCNT1, NDUFS6, GUF1, CASK, MDH1, MAPK10, SH2D1A, AARS1, DPM2, ACADS, MT-ATP6, PMPCB, PCK1, GALC, PCCA, TIMM50, MTO1,
GFM1, CNKSR2, TH, ZNF668, POLG, ATP5MK, ITPR3, CUX2, MT-TC, MT-CYB

Gene list: HP_ENCEPHALOPATHY
Encephalopathy. Encephalopathy is a term that means brain disease, damage, or malfunction. In general, encephalopathy is manifested by an altered mental state. [HPO_CONTRIBUTOR:KI_phemming, https://orcid.org/0000-0002-0736-9199]
Exact source: HP:0001298
